Compound: FERULIC ACID
Species: Homo sapiens
Database: DGIdb

Targets (5):
- APP (amyloid beta precursor protein): DTC
- CA6 (carbonic anhydrase 6): TTD
- CA12 (carbonic anhydrase 12): TTD
- CA1 (carbonic anhydrase 1): TTD
- CA2 (carbonic anhydrase 2): TTD
